Organism: Escherichia coli K-12
Source: Gene Ontology annotations
Aspect: molecular function
Evidence codes: IDA direct assay; IEA electronic annotation

Genes annotated directly (3):
- aqpZ: enables, IEA
- glpF (glycerol facilitator): enables, IEA
- chiP: enables, IDA PMID:27226611

Further genes annotated to more specific terms (61):
yneE, atpC, yhcD, ybhL, motB, amtB, fadL, elfC, ydeT, ompN, glnH, mscL, tsx, lamB, yraJ, yccA, yfeO, nanC, trkH, mscK, sfmD, yehB, trkG, atpB, clcB,
crcB, yddL, ompL, mscS, ompG, atpE, mscM, tisB, atpG, yrbG, atpH, ybiO, uidC, htrE, atpF, fliI, ompA, fimD, ybgQ, atpD, ompC, tcyJ, ynaI, motA, ompF,
ydfJ, trkA, kch, atpA, phoE, artJ, fepA, ybdG, tolC, artI, bglH

GO term: channel activity
Enables the energy-independent facilitated diffusion of a solute through a transmembrane aqueous pore or channel. Stereospecificity is not exhibited but this transport may be specific for a particular molecular species or class of molecules.
Identifier: GO:0015267
Synonyms: channel/pore class transporter activity; nonselective channel activity
Parent terms: is a passive transmembrane transporter activity
Child terms with annotated genes: monoatomic ion channel activity (37); ammonium channel activity (1); water channel activity (1); glycerol channel activity (1); wide pore channel activity (25); gated channel activity (15)
